# positive regulation of potassium ion transmembrane transport (GO:1901381)

Organism: Rattus norvegicus
Source: miEAA, GO Annotations indirect mature

microRNAs (5):
- rno-miR-1-3p
- rno-miR-16-5p
- rno-miR-26b-5p
- rno-miR-290
- rno-miR-543-5p
